# chemorepellent activity (GO:0045499)

Organism: Homo sapiens
Source: miEAA, GO Annotations indirect mature

microRNAs (430):
hsa-miR-1468-3p, hsa-miR-6774-5p, hsa-miR-1914-5p, hsa-miR-3620-3p, hsa-miR-708-5p, hsa-miR-4292, hsa-miR-223-3p, hsa-miR-4659a-3p, hsa-miR-203b-3p, hsa-miR-375-3p, hsa-miR-3672, hsa-miR-5047, hsa-miR-1247-3p, hsa-miR-107, hsa-miR-6731-5p, hsa-miR-216b-3p, hsa-let-7a-5p, hsa-miR-6077, hsa-miR-4458, hsa-miR-2276-5p, hsa-miR-135b-5p, hsa-let-7f-1-3p, hsa-miR-615-3p, hsa-miR-142-5p, hsa-miR-4775,
hsa-miR-4714-3p, hsa-miR-6862-3p, hsa-miR-320c, hsa-miR-365b-5p, hsa-miR-6873-3p, hsa-miR-526b-3p, hsa-miR-484, hsa-miR-92b-5p, hsa-miR-1470, hsa-miR-548am-3p, hsa-miR-1468-5p, hsa-miR-125b-5p, hsa-miR-6736-3p, hsa-miR-361-3p, hsa-miR-4682, hsa-miR-4482-3p, hsa-miR-129-2-3p, hsa-miR-3662, hsa-miR-504-5p, hsa-miR-1277-5p, hsa-miR-33a-5p, hsa-miR-4765, hsa-miR-5588-3p, hsa-miR-519d-3p, hsa-miR-4755-3p,
hsa-miR-329-3p, hsa-miR-147a, hsa-miR-135a-5p, hsa-miR-6892-3p, hsa-miR-6722-3p, hsa-miR-4286, hsa-miR-6878-3p, hsa-miR-3680-3p, hsa-miR-450b-5p, hsa-miR-6085, hsa-miR-4760-5p, hsa-miR-548ae-3p, hsa-miR-873-5p, hsa-miR-507, hsa-miR-331-3p, hsa-miR-589-3p, hsa-miR-6876-5p, hsa-miR-374b-5p, hsa-miR-23b-3p, hsa-miR-381-3p, hsa-miR-4635, hsa-miR-5088-3p, hsa-miR-93-5p, hsa-miR-3198, hsa-miR-548x-5p,
hsa-miR-3941, hsa-miR-320a-3p, hsa-miR-6760-5p, hsa-miR-218-5p, hsa-miR-18a-3p, hsa-miR-548h-3p, hsa-miR-6784-3p, hsa-miR-4267, hsa-miR-6762-5p, hsa-miR-222-5p, hsa-miR-7162-3p, hsa-miR-548j-3p, hsa-miR-5681a, hsa-miR-6878-5p, hsa-miR-6716-5p, hsa-miR-6869-5p, hsa-miR-924, hsa-miR-6515-3p, hsa-miR-7977, hsa-miR-4638-5p, hsa-miR-548aj-5p, hsa-miR-3937, hsa-miR-519b-3p, hsa-miR-7158-3p, hsa-miR-6890-3p,
hsa-miR-128-1-5p, hsa-miR-4294, hsa-miR-6770-5p, hsa-miR-892c-3p, hsa-miR-7-5p, hsa-miR-519a-3p, hsa-miR-200a-3p, hsa-miR-4768-5p, hsa-miR-3182, hsa-miR-6834-3p, hsa-miR-4666a-3p, hsa-miR-1307-3p, hsa-miR-1271-3p, hsa-miR-374a-3p, hsa-miR-300, hsa-miR-1909-3p, hsa-miR-4516, hsa-miR-6818-5p, hsa-miR-4753-3p, hsa-miR-3913-3p, hsa-miR-548f-5p, hsa-miR-670-5p, hsa-miR-7110-3p, hsa-miR-6787-3p, hsa-miR-6845-3p,
hsa-miR-4685-3p, hsa-miR-1304-3p, hsa-miR-8055, hsa-miR-345-3p, hsa-let-7c-5p, hsa-miR-8082, hsa-miR-6511b-3p, hsa-miR-4469, hsa-miR-365a-5p, hsa-miR-6893-5p, hsa-miR-6787-5p, hsa-miR-4448, hsa-miR-320e, hsa-miR-185-3p, hsa-miR-122-3p, hsa-miR-6864-3p, hsa-miR-3158-5p, hsa-miR-3135b, hsa-miR-6893-3p, hsa-miR-548ah-5p, hsa-miR-548ac, hsa-miR-215-5p, hsa-miR-6772-3p, hsa-miR-3663-3p, hsa-let-7g-5p,
hsa-miR-6845-5p, hsa-miR-196a-5p, hsa-miR-877-3p, hsa-miR-1289, hsa-miR-580-3p, hsa-miR-4309, hsa-miR-362-3p, hsa-miR-6500-5p, hsa-miR-557, hsa-miR-4709-3p, hsa-miR-4656, hsa-miR-7515, hsa-miR-197-3p, hsa-miR-6832-3p, hsa-miR-6813-5p, hsa-miR-92a-3p, hsa-miR-4441, hsa-miR-30e-5p, hsa-miR-8485, hsa-miR-20b-5p, hsa-miR-5696, hsa-miR-550a-3-5p, hsa-miR-548x-3p, hsa-miR-6830-3p, hsa-miR-520a-5p,
hsa-miR-4330, hsa-miR-193a-3p, hsa-miR-6889-5p, hsa-miR-4433b-3p, hsa-miR-100-3p, hsa-miR-19a-3p, hsa-miR-3139, hsa-miR-892c-5p, hsa-miR-4793-5p, hsa-miR-4270, hsa-miR-579-3p, hsa-miR-3927-5p, hsa-miR-548ah-3p, hsa-let-7b-3p, hsa-miR-603, hsa-miR-370-3p, hsa-miR-6791-5p, hsa-miR-5590-3p, hsa-miR-3199, hsa-miR-8085, hsa-miR-3973, hsa-miR-8052, hsa-miR-149-3p, hsa-miR-581, hsa-miR-4747-5p,
hsa-miR-5196-5p, hsa-miR-6809-3p, hsa-miR-4319, hsa-miR-4749-5p, hsa-miR-129-1-3p, hsa-miR-548c-3p, hsa-miR-3926, hsa-miR-1288-3p, hsa-miR-4418, hsa-miR-4779, hsa-miR-1225-5p, hsa-miR-4676-3p, hsa-miR-4693-3p, hsa-miR-3679-3p, hsa-miR-4476, hsa-miR-214-5p, hsa-miR-211-5p, hsa-miR-124-3p, hsa-miR-6511b-5p, hsa-miR-6516-5p, hsa-miR-548d-3p, hsa-miR-2276-3p, hsa-miR-21-5p, hsa-miR-660-3p, hsa-miR-635,
hsa-miR-1236-3p, hsa-miR-509-5p, hsa-miR-4506, hsa-miR-656-3p, hsa-miR-7113-3p, hsa-miR-431-5p, hsa-miR-5196-3p, hsa-miR-6507-3p, hsa-miR-33b-5p, hsa-miR-6836-5p, hsa-miR-7702, hsa-miR-6817-3p, hsa-miR-6771-3p, hsa-miR-513a-5p, hsa-miR-106a-5p, hsa-miR-4477a, hsa-miR-663a, hsa-miR-4429, hsa-miR-7156-3p, hsa-miR-6768-5p, hsa-miR-6754-5p, hsa-miR-642a-5p, hsa-miR-141-3p, hsa-miR-452-5p, hsa-miR-23a-3p,
hsa-miR-5693, hsa-miR-4434, hsa-miR-361-5p, hsa-miR-30d-5p, hsa-miR-4524b-3p, hsa-miR-3185, hsa-miR-98-5p, hsa-miR-1911-5p, hsa-miR-520h, hsa-miR-5006-3p, hsa-miR-548q, hsa-miR-4789-3p, hsa-miR-27a-3p, hsa-miR-335-5p, hsa-miR-627-3p, hsa-miR-4772-3p, hsa-miR-4728-5p, hsa-miR-216a-5p, hsa-miR-193b-3p, hsa-miR-144-3p, hsa-miR-3714, hsa-miR-4796-3p, hsa-miR-6883-5p, hsa-miR-138-5p, hsa-miR-6749-3p,
hsa-miR-1227-5p, hsa-miR-629-3p, hsa-miR-3180-5p, hsa-miR-6757-3p, hsa-miR-202-3p, hsa-miR-1229-3p, hsa-miR-4645-3p, hsa-let-7i-5p, hsa-miR-1305, hsa-miR-7844-5p, hsa-miR-496, hsa-miR-3154, hsa-miR-323a-3p, hsa-miR-302f, hsa-miR-4279, hsa-miR-4740-3p, hsa-miR-3179, hsa-miR-190a-3p, hsa-miR-4732-3p, hsa-miR-17-5p, hsa-miR-5197-3p, hsa-miR-7159-3p, hsa-miR-4446-5p, hsa-miR-8068, hsa-miR-30a-5p,
hsa-miR-3529-3p, hsa-miR-558, hsa-miR-3622b-5p, hsa-miR-129-5p, hsa-miR-16-5p, hsa-miR-4301, hsa-miR-4743-5p, hsa-miR-4633-3p, hsa-miR-320b, hsa-miR-664b-3p, hsa-miR-128-2-5p, hsa-miR-7849-3p, hsa-miR-4699-3p, hsa-miR-5011-5p, hsa-miR-153-5p, hsa-miR-4500, hsa-miR-4496, hsa-miR-4695-3p, hsa-let-7b-5p, hsa-miR-628-5p, hsa-miR-3646, hsa-let-7f-5p, hsa-miR-4490, hsa-miR-6165, hsa-miR-6785-5p,
hsa-miR-20a-5p, hsa-miR-4755-5p, hsa-miR-6812-3p, hsa-miR-125a-3p, hsa-miR-548aj-3p, hsa-miR-525-5p, hsa-miR-509-3-5p, hsa-miR-130a-5p, hsa-miR-3202, hsa-miR-28-5p, hsa-miR-4760-3p, hsa-miR-6499-3p, hsa-miR-106b-5p, hsa-miR-1253, hsa-miR-6514-5p, hsa-miR-4766-5p, hsa-miR-4643, hsa-miR-203a-3p, hsa-miR-1278, hsa-miR-544b, hsa-miR-8064, hsa-miR-6867-3p, hsa-miR-6777-5p, hsa-miR-30b-5p, hsa-miR-6132,
hsa-miR-25-3p, hsa-miR-550a-5p, hsa-miR-4287, hsa-miR-3934-3p, hsa-miR-577, hsa-miR-320d, hsa-miR-3609, hsa-let-7a-3p, hsa-miR-595, hsa-miR-4268, hsa-miR-1908-5p, hsa-miR-6752-3p, hsa-miR-4303, hsa-miR-6083, hsa-miR-520g-3p, hsa-miR-6833-3p, hsa-miR-5703, hsa-miR-455-3p, hsa-miR-214-3p, hsa-miR-548bb-3p, hsa-miR-664a-3p, hsa-miR-204-5p, hsa-miR-2053, hsa-miR-6811-5p, hsa-miR-1250-3p,
hsa-miR-8061, hsa-miR-4778-3p, hsa-miR-5003-5p, hsa-miR-519c-3p, hsa-miR-138-2-3p, hsa-miR-5088-5p, hsa-miR-6808-5p, hsa-miR-1-3p, hsa-miR-19b-3p, hsa-miR-1301-3p, hsa-miR-1264, hsa-miR-548g-5p, hsa-miR-4706, hsa-miR-4722-5p, hsa-miR-590-3p, hsa-miR-3617-3p, hsa-miR-6722-5p, hsa-miR-4667-3p, hsa-miR-8077, hsa-miR-940, hsa-miR-4711-3p, hsa-miR-2114-5p, hsa-miR-548aq-3p, hsa-miR-548n, hsa-miR-4534,
hsa-miR-4659b-3p, hsa-miR-6811-3p, hsa-miR-6741-3p, hsa-miR-192-5p, hsa-miR-125a-5p, hsa-miR-23c, hsa-miR-3145-3p, hsa-miR-526b-5p, hsa-miR-103a-3p, hsa-miR-548z, hsa-miR-98-3p, hsa-miR-4284, hsa-miR-126-5p, hsa-miR-6514-3p, hsa-miR-6511a-3p, hsa-miR-4289, hsa-miR-181d-3p, hsa-miR-605-3p, hsa-miR-4754, hsa-let-7d-5p, hsa-miR-3124-3p, hsa-let-7e-5p, hsa-miR-6507-5p, hsa-miR-10b-3p, hsa-miR-4433a-3p,
hsa-miR-27b-3p, hsa-miR-6852-5p, hsa-miR-30c-5p, hsa-miR-17-3p, hsa-miR-548aw
